Organism: Homo sapiens
Source: DoRothEA, low-confidence levels D and E
Confidence scale: A (highest, curated) to E (lowest, predicted from motifs or co-expression)

Confidence E, positive mode of regulation (273):
ARHGEF3, AFAP1L1, ERG, EMP1, CD93, TAP2, P2RY2, CH25H, PLEKHG2, ATP1B3, MYO1B, PECAM1, CLDN5, ARHGAP31, ZNF385A, TPM4, GNA15, ARID5A, HRH1, RALGDS, EXOC3L2, DLL4, C10orf55, SEMA6B, TNFRSF10D,
TNFRSF10A, ADCY4, BDKRB2, YBX3, LRG1, EPHA2, ARHGEF15, NOS3, H3-3B, HIF1A, PLSCR1, PIK3C2B, IL33, RASIP1, DIPK2B, FOXC1, GIMAP1, ETS2, SOX18, ICAM2, ECSCR, MCF2L, BHLHE40, TP63, DUSP6,
LRRC10B, FLT1, SH2D3C, DRD1, EMCN, ARL5B, GNL3, YWHAZ, SERPINB9, PLAT, ELFN1, PDGFB, PCP4L1, VEGFC, CYYR1, PTTG1, MID1, MYC, AQP1, ACVRL1, UPP1, HES4, ACKR1, SMAGP, CLEC3B,
CMIP, POSTN, YES1, IFI16, HLA-E, ZNF385D, SPRY1, MALL, THBD, BICD2, CHSY1, CCM2L, THSD1, EPAS1, KIF26A, C11orf96, S1PR1, GIMAP7, FZD10, IL3RA, ADGRL4, SDCBP2, SOX15, TMOD3, CCL8,
NRP1, BDKRB1, SOCS3, NOTCH3, FLI1, C2CD4B, CD200, SEMA3G, SNAI1, IL1RAP, ARLN, RAB6A, KANK3, EDN1, CCL2, GZMB, P2RY8, CASP1, STOM, EHD4, LIMK2, JUNB, DUSP7, RND1, GPR4,
CDC42SE1, DYNLT5, SOX17, CSRP2, FES, CREB5, HLA-B, MCTP1, BCL6B, TSPAN12, SNTG2, PIM1, PCDH12, CIDEA, SLC2A3, CNN3, TAMALIN, FAM241A, PTGER4, APOL3, MFNG, IER3, NOTCH4, GPR146, SELE,
RAMP3, SLC60A1, FLT4, R3HDM4, IRF1, A4GALT, ICAM1, LMCD1, S100A16, PTGIR, CDH5, PLAU, PRKCH, LZTS1, TNFAIP1, SLC10A6, MPZL2, TNFSF10, EMP2, BCL3, TM4SF1, FOXF1, PMAIP1, SIPA1L2, SHE,
GJA1, GPR176, CLIC2, TIE1, FAM43A, AVPR1A, ROBO4, KLF10, FGF18, GNA14, PAX9, MYCT1, PNP, NPR1, BAALC, S100A3, SNRK, LAMA5, HILPDA, SHROOM4, PCDH17, TAF9B, RIPK3, TNFRSF4, COL4A2,
STEAP1B, SPNS2, ATG9B, ESAM, MSX1, GRHL1, F2RL3, NOVA2, SLC16A6, STX11, GIMAP4, SCARF1, FAM89A, CASKIN2, IL6, TAP1, SLCO3A1, PTBP3, HYCC1, CARD10, MEOX1, RNF122, CDH13, TIAM1, EFNB2,
SHANK3, RGS16, PLK2, PRR29, NRARP, BCAR1, TGFA, ADGRG1, NXN, LRRC32, MMRN2, ITPRIP, TCIM, ADGRF5, F11R, EGFL7, OSTF1, TACR1, GCH1, DOC2B, PTMA, DLC1, FAM110D, SEMA3F, CSF3,
AVPR2, TAGLN2, CLEC1A, CLEC14A, KCNJ15, IER5, UPB1, MB21D2, CD44, ELK3, RHOJ, COXFA4L2, ADAMTS9, PLEKHG1, LYPD5, ETS1, TFPI2, PDLIM1, FOSL1, WARS1, B3GNT5, KL, RAPGEF5

Transcription factor: SOX7 (SRY-box transcription factor 7)
